# esophageal carcinoma

Organism: Homo sapiens
Source: Rat Genome Database disease ontology annotations
Evidence codes: HEP high-throughput expression pattern; IAGP association of genotype and phenotype; IDA direct assay; IEP expression pattern

A esophageal cancer that has material basis in abnormally proliferating cells derives from epithelial cells.

Genes annotated directly (16):
- MSR1 (macrophage scavenger receptor 1): IAGP from ClinVar
- STAT3 (signal transducer and activator of transcription 3): treatment, IDA PMID:25724470
- JAK2 (Janus kinase 2): treatment, IDA PMID:25724470
- MSH6 (mutS homolog 6): IAGP from ClinVar PMID:10537275
- PIK3CA (phosphatidylinositol-4,5-bisphosphate 3-kinase catalytic subunit alpha): IAGP from ClinVar PMID:15016963
- GRB7 (growth factor receptor bound protein 7): exacerbates, IEP PMID:8988034
- AKT1 (AKT serine/threonine kinase 1): severity, IAGP PMID:19164214
- MAP2K7 (mitogen-activated protein kinase kinase 7): exacerbates, HEP PMID:32831056
- DCC (DCC netrin 1 receptor): IAGP from ClinVar
- ACOD1 (aconitate decarboxylase 1): IEP PMID:37793345
- HTRA1 (HtrA serine peptidase 1): disease progression, IEP PMID:22935172
- FGFR2 (fibroblast growth factor receptor 2): IAGP from ClinVar PMID:25157968
- TP53 (tumor protein p53): IAGP from ClinVar PMID:10229196; IAGP from ClinVar PMID:10629033; IAGP from ClinVar PMID:10864200; 6 more
- BIRC7 (baculoviral IAP repeat containing 7): disease progression, HEP PMID:31964418
- SLC7A5 (solute carrier family 7 member 5): severity, IEP PMID:15906366
- BRCA2 (BRCA2 DNA repair associated): IAGP from ClinVar PMID:17972177; IAGP from ClinVar PMID:25741868

Further genes annotated to more specific terms (225):
ABCC2, ABL1, ADCYAP1, ADH1B, AJUBA, ALDH2, ANXA1, ARID1A, ATM, ATP1B2, AXIN1, AZGP1, AZIN1, B2M, BARX1, BCL2, BECN1, BIRC3, BLVRB, BMI1, BMP6, BRCA1, BST2, BUB1B, CA1,
CA12, CA2, CALR, CAPZA1, CASP8, CBX8, CCHCR1, CCND1, CDC5L, CDKN1A, CDKN2A, CDKN2B, CFL1, CHRNA5, CHRNA7, CHRNB4, CLIC1, CLPTM1L, COL14A1, CRABP1, CREBBP, CRTC1, CSF1R, CSTB, CTSB,
CXCL8, CXCR4, CYP19A1, CYP1A1, CYP1B1, CYP24A1, CYP26A1, CYP26B1, CYP2A6, DAB2IP, DIDO1, DNMT3B, DOCK2, DPP4, EFNB2, EGFR, EHMT1, EHMT2, ELMO1, EMX2, EP300, EPB41L3, EPHB4, ERBB4, ERCC1,
EZH2, FANCA, FAP, FAS, FASN, FAT1, FAT2, FAT3, FAT4, FBXW7, FES, FGFR4, FKBP1A, FOXA1, FOXP1, FUBP1, GDI2, GHRL, GLO1, GPX3, GPX7, GSTM1, GSTO1, GSTP1, GSTT1,
H19, H2BC14, HEIH, HIF1A, HMGB1, HMGN5, HOXB7, HSPA5, IDH2, JUNB, KAT2B, KDM4C, KDM5B, KDM6A, KDR, KMT2C, KMT2D, KRT13, KRT14, KRT16, KRT17, KRT19, KRT7, LOXL2, LTA,
LZTS1, MAD2L1, MALAT1, MAP3K1, MBD4, MGMT, MIR10A, MIR127, MIR193A, MIR21, MIR217, MIR31, MIR31HG, MIR423, MIR432, MIR4458, MIR494, MLH1, MMP1, MMP12, MMP14, MMP2, MMP3, MMP9, MSH2,
MT1X, NELL1, NFE2L2, NOS3, NOTCH1, NOTCH2, NOTCH3, OGG1, PAGR1, PBX3, PFN1, PLCE1, PRDX1, PSMB9, PSME1, PSME2, PTCH1, PTGER2, PTGER3, PTGER4, PTGES, PTGS1, PTGS2, PTPRT, RB1,
RICTOR, RNF6, RUNX1, RUNX2, RUNX3, SALL4, SERPINB3, SETD5, SFN, SLC16A10, SLC1A5, SLC39A6, SLC52A3, SLC67A1, SMAD4, SMO, SOCS1, SOD2, SOX2, SPART, SPEN, STIM1, STING1, SULT1A1, TAGLN,
TAP1, TAP2, TCN2, TERT, TET2, TET3, TGFBR2, TLR4, TNFAIP3, TNFAIP8, TNFRSF10A, TNXB, TPI1, TPM1, TPM2, TXNDC17, TYMP, USP8, VDR, VENTX, WRAP53, WWOX, XPO1, XRCC1, ZCCHC12

Identifier: DOID:1107
Synonyms: cancer of esophagus; cancer of oesophagus; carcinoma of esophagus; carcinoma of oesophagus; esophageal carcinoma, somatic
Parent terms: is a carcinoma; is a esophageal cancer
Child terms with annotated genes: esophagus squamous cell carcinoma (196); esophagus adenocarcinoma (52); esophagus small cell carcinoma (1)
